Organism: Homo sapiens
Source: Gene Ontology annotations
Aspect: biological process
Evidence codes: ISS sequence or structural similarity; NAS non-traceable author statement

Genes annotated directly (2):
- HES5 (hes family bHLH transcription factor 5): involved in, ISS
- SOX2 (SRY-box transcription factor 2): involved in, NAS PMID:17291498

Further genes annotated to more specific terms (1):
- OLIG2 (oligodendrocyte transcription factor 2)

GO term: glial cell fate commitment
The process in which the developmental fate of a cell becomes restricted such that it will develop into a glial cell.
Identifier: GO:0021781
Parent terms: is a cell fate commitment; part of glial cell differentiation
Child terms with annotated genes: oligodendrocyte cell fate commitment (1); glial cell fate specification (1)
